Organism: Homo sapiens
Source: Probes & Drugs

Targets (7):
- CYP2D6 (cytochrome P450 family 2 subfamily D member 6 (gene/pseudogene)): biochemical pActivity 6.5
- HTR1A (5-hydroxytryptamine receptor 1A): biochemical pActivity 5.2
- SCN1A (sodium voltage-gated channel alpha subunit 1): biochemical pActivity 5.12
- SCN2A (sodium voltage-gated channel alpha subunit 2): biochemical pActivity 5.12
- SCN3A (sodium voltage-gated channel alpha subunit 3): biochemical pActivity 5.12
- SCN5A (sodium voltage-gated channel alpha subunit 5): cellular pActivity 4.82
- SLC6A3 (solute carrier family 6 member 3): biochemical pActivity 4.93

Compound: MEPRYLCAINE
